Musculoskeletal Abnormalities
Homo sapiens, Harmonizome dataset CTD Gene-Disease Associations

Link: http://ctdbase.org/detail.go?type=disease&acc=MESH:D009139
Set type: disease
Association: gene-disease associations by manual literature curation
Measurement: association by literature curation

Genes (120):
SKI, RARG, FOXC2, TGFB2, TMCO1, HSPE1, DNMT1, RAD50, DDIT3, CCND1, CDKN1A, FOS, HSPB1, TXNRD1, VEGFA, IL6, BAX, MCM5, KLF4, BTG1, ATF2, PTGS2, HSPA8, NRP1, RPA2,
CCNC, PBX1, EGR1, HSPA9, HSPH1, GLUL, CAT, RBBP4, JUN, APEX1, RRM2, CCND3, S1PR1, NFKB1, MAPT, ATF4, ID2, ACTB, CXCL2, EPB41, BCL2, EIF5, GLRX, CPSF6, CTSD,
CXCL3, HSP90AA1, STIP1, ABCB1, PRKCD, TACR1, CDKN1B, RAN, NR3C1, FYN, KLF5, EIF4E, HSPD1, GATA3, PHGDH, GSTO1, BUB1, ALB, CDK16, MSH2, PTP4A1, MAPK3, CX3CL1, HSPA4, PRP4K,
DNAJA1, PPARG, PCNA, MAPK1, CDKN2A, CYP7B1, HIF1A, CDKN3, UNG, GDF15, H2AX, EPAS1, ZNF394, GJA1, TP53, MLLT11, NAMPT, IGF1, NOS2, EEF2, CDH2, ALDH1A1, INSR, TSC22D1, ILF3,
CDK4, PPM1B, TH, FOSB, HSPA1A, SOD2, H4C16, NISCH, UBE2B, BMP4, EGFR, CXCL10, PLAAT3, PRNP, PDGFA, PTGS1, SP3, JUND, CCNA2, MEF2A
